SNAI2 (snail family transcriptional repressor 2)
Homo sapiens, ChEA3 tissue library, cervix

Content: genes co-expressed with the factor in samples of this tissue

Co-expressed genes (300):
MAP4K4, CYP2J2, SDC4, VEGFC, ESM1, IFIT5, CLTRN, INHBA, SYT1, SLFN5, SERPINA6, ELK3, AMIGO2, ZP4, TFPI2, SOX30, PALM2AKAP2, CXCL1, RPL29P19, RBM11, ELOVL4, TBX18, CGGBP1, PCNPP3, CCIN,
LCE3E, PCDHB6, RBM46, GMNC, NET1, IL1A, CAMK2N1, ZNF670, BMAL2, TRPC1, AC097711.1, ZBTB38, SLC26A7, RNF152, NT5E, FGF5, KATNAL1, ZNF726, NTM, INSYN2B, SLC66A1LP, SH2D5, C1orf116, DTX3L, PPP4R4,
FAM3C, RPL7AP28, TDRD7, ZNF354C, PI4K2B, ZNF878, STAT1, RIGI, RADX, IRF6, B3GALNT1, ZNF625-ZNF20, C18orf54, IFIT1, CYYR1, ZSCAN23, RP11-402P6.12, ZNF879, BNC1, SPIN1, ZBED2, ANTXR2, EFNB2, DNAJB5, TRAM1L1,
CORO1C, AIDA, MSMB, NHLRC1, EVA1A, RPSAP52, MCC, HS3ST3A1, BTC, PCDHGA7, STEAP1, CYGB, WIF1, MAGEE1, SRPX, GBP7, BMS1P13, NEDD1, EIF5A2, WNT9A, ACVR1C, IFNL1, RP11-478C6.6, MBOAT2, BEX1,
RGS20, ADGRF4, FBXL21P, CMPK2, FAM3C2P, SCOC, CYP24A1, DDX60, COL22A1, SOX9, FAM110C, PMAIP1, EXOC5, LCA5, PHLDA1, EVC2, RAP2A, RP11-193H5.2, STEAP1B, RAG1, MSANTD3, EDNRA, HERC3, PCDHAC1, IFI44,
DZIP1, BEX2, NR1H4, RPS17P11, TWSG1, ZNF518B, LNX2, DKK1, GPR176, OR2W3, ZNF730, PLPPR5, SMARCA5, MATN3, TRAPPC6B, ZFP28, LRATD1, PTHLH, DCBLD2, ARL6, DSTN, TIPARP, IFIT3, LAMC2, CGB8,
C14orf39, CPNE4, CGB2, OASL, LAMA3, IFNL2, ITGB6, RGS7, KCNQ5, KCTD8, PCDHGB5, KDF1, APCDD1L, MAJIN, PCDHGC5, TGFA, IL13RA2, GPR180, CDH20, IL36G, SGCB, RP11-163O19.8, CAV1, CCDC8, TRNP1,
ARHGAP29, GPR87, ZNF560, ELAVL2, ARL4C, PRNP, COPS8, NAA20, PCDHA11, TCF7L1, GRIP1, IFNL3, GCNT1, CAV2, RASL11B, RTL9, RAB38, ZFP36L1, PTBP3, SERPINB7, CDH3, SH3RF1, RMI1, XIRP2, THSD7B,
RSPO4, WDFY1, RNF19B, KLF7, PCDHGC3, ZNF542P, FHOD3, ARB2BP, GALNT3, ALCAM, HERC6, PKIA, ZNF474, PARP9, PCNP, RP11-83M16.3, DKK3, UAP1, SQOR, CYCSP39, TSPAN16, TMBIM1, NRCAM, PAK2, PTPRZ1,
PHEX, GPR150, HSF2BP, CDK15, UBE2D3, PPP1R14C, RPS26P4, INPP4B, IGKV1OR-2, PREP, ACTBL2, TMEM171, AP3S1, S100A2, DENR, AC138517.4, AC079776.4, CDC42EP5, MRGPRX3, GPR19, CTC-454I21.3, SNX7, IFI16, ALOXE3, STK24P1,
IFIT2, CDC50B, BNIP3P17, VEZT, KRT16P4, ZNF697, BNIP3P4, ARSI, ASAP2, EHD3, RP11-1070B7.2, ZNF658, MTMR6, KRTAP2-3, EDARADD, F3, SUGCT, FRMD6, CTB-60B18.15, ADH5, CXorf49, CXorf49B, SLFN13, TP63, GS1-44D20.1,
PTMA, GALNT5, IFIH1, FLRT3, B4GALT5, OSBPL8, BBS7, CNTNAP3P2, TINF2, ALDH1A3, COL17A1, PFN2, ETS1, LIG4, EPHB2, AD000091.3, HSPE1P3, AC087762.1, ZNF491, HMGN2P31, CDHR1, RP11-85G20.2, STK17A, MOB3B, MACROH2A2
